GO0035308 negative regulation of protein dephosphorylation
Mus musculus, miEAA, miRWalk GO mature

microRNAs (8):
mmu-miR-26a-5p, mmu-miR-324-3p, mmu-miR-30e-5p, mmu-miR-19b-3p, mmu-miR-149-5p, mmu-miR-15a-5p, mmu-miR-340-5p, mmu-miR-301b-3p
